Organism: Mus musculus
Source: miEAA, miRBase Cluster precursor

microRNAs (3):
- mmu-let-7c-1
- mmu-mir-125b-2
- mmu-mir-99a

microRNA set: chr16 77598936 77646343
